long QT syndrome 6
Homo sapiens, Alliance of Genome Resources disease annotations

A long QT interval syndrome that has material basis in dominant inheritance of mutation in the KCNE2 gene on chromosome 21q22.11.

Identifier: DOID:0110648
Synonyms: LQT6
Parent terms: is a autosomal dominant disease; is a digenic disease; is a long QT syndrome
Evidence codes: IAGP association of genotype and phenotype

Associated genes (1):
- KCNE2 (potassium voltage-gated channel subfamily E regulatory subunit 2): implicated, IAGP
